CAKI-1
Homo sapiens, Harmonizome dataset COSMIC Cell Line Gene Mutation Profiles

Set type: cell line
Association: gene-cell line associations by mutation of gene in cell line
Measurement: gene mutation by data aggregation

Genes (335):
ABCA2, ABCA6, ACBD4, ADAM23, ADAMTS18, ADAMTS2, ADAMTS20, ADAMTSL2, ADAP2, ADGRA3, ADGRE4P, ADGRG6, ADORA2B, AGGF1, AKAP1, ALAS1, ALOXE3, ANAPC4, ANKRD52, AQP11, AQP12B, ARHGEF5, ARID5A, ARL6IP5, ARMC7,
ARPC1B, ASH1L, ATN1, ATP1A1, B3GNT6, BCAS3, BLTP2, BPTF, BSN, CA10, CADPS2, CAPN12, CAPN3, CARD14, CCDC144A, CDC42BPA, CDH23, CDH3, CDH9, CDHR4, CEBPZ, CEP63, CHTF18, CIC, CKMT1B,
CLDN24, CLIP1, CNBD1, CNTN2, COG4, COL11A1, COL21A1, COL7A1, COL9A1, CR1, CRACR2A, CTNNA3, CTSS, CTXN1, D2HGDH, DAG1, DCHS1, DCTN1, DCUN1D4, DHX29, DLC1, DLL1, DMBT1, DNAH11, DOCK5,
DPYD, DRAM1, DRC3, DTNB, EFTUD2, EHD3, EMP2, EPB41L4A, EPHA8, EPS8, ERCC6, ERMAP, EVPL, EXD3, EXOSC5, EYS, FAIM2, FAM181A, FAM185A, FAT1, FGFR1, FOXD4, FRAS1, FRG2C, FRMPD2,
FRY, FSIP2, FTL, GAS2L3, GBA1, GCC1, GGT5, GPER1, GPR156, GRM6, GSE1, HAS3, HAT1, HCLS1, HERC4, HEXA, HGFAC, HINT2, HIPK3, HIVEP2, HLA-C, HLA-DRB1, HMCN1, HOXA4, HRH3,
HRNR, HYDIN, IFIT1, IFT122, IFT140, IL10RB, ILDR2, IMMT, INO80, INSRR, INTS8, IRAG1, IRF6, ITGB7, ITGB8, ITPR2, IVNS1ABP, KARS1, KCNH5, KCTD5, KIAA0930, KIF21B, KIF2A, KLHDC8B, KLHL25,
KMO, KRT36, KRTAP10-11, KRTAP5-10, KSR1, LCA5, LCN15, LETM2, LILRA2, LMCD1, LMOD2, LONP2, LPAR6, LRPAP1, LRRC1, LRRC52, LRRD1, MAP3K13, MAPKBP1, MATR3, MBNL2, MCF2L, MED12L, MEPCE, MET,
METTL2B, MON1B, MRPL35, MSH3, MTUS2, MUC12, MUC16, MUM1, MYBPC1, MYH1, MYO15A, MYOF, MYT1, NBEA, NES, NF1, NIPSNAP1, NISCH, NKD1, NRXN1, NUDT5, NUP210, NXPE1, OAZ1, OBSCN,
OR10H3, OR4D6, OR4M2, OR51Q1, OR5AC2, ORAI1, OVCH1, PACS1, PCDHB3, PCM1, PCNT, PDE7A, PEX1, PEX3, PGA3, PHC2, PIK3R5, PITPNM1, PKD1, PKHD1L1, PLA2G4E, PLBD1, PLCG2, PLEKHH2, POLRMT,
POP4, PPP1R1B, PRAMEF11, PRKCZ, PRKDC, PRMT8, PROP1, PRPF6, PRSS12, PTCH1, PTPN14, PTPRT, PUM2, PWP2, QTRT2, RARA, RB1, RBM22, RBM26, REG1B, RFWD3, RGL2, RNF157, RNF31, RPGRIP1L,
RPL9, RPS4XP21, RTKN2, RTP2, SCN1A, SEBOX, SEC14L5, SEMA3B, SEPTIN7, SERPINB2, SERTAD1, SETD2, SETX, SIGLEC10, SIGLEC12, SLC13A1, SLC25A41, SLC26A7, SLC46A3, SLFN12, SLIT2, SMPD1, SORBS1, SPACA7, SPATC1,
SPTBN5, SREBF2, SSX1, STAC3, STEAP3, STK32B, STOML1, SUCNR1, SUPT20H, SYCP1, TAAR6, TACC2, TAF11, TAF9, TBC1D13, TBC1D23, TBP, TBXA2R, TBXT, TCF12, TCHH, TECTA, THAP5, TMEM44, TMUB1,
TNFSF18, TNXB, TPRN, TRAF2, TRPS1, TSPYL1, TSSK3, TTI1, TUBA3D, UBE2D3, UBE4B, USP16, VEZT, VPS8, WASH3P, WDR83, WFDC2, WSB2, YIF1B, YY2, ZBTB22, ZC3H10, ZFR, ZMIZ2, ZMYND11,
ZNF100, ZNF18, ZNF229, ZNF273, ZNF451, ZNF630, ZNF717, ZNF732, ZNF737, ZP2
